ZNF282
Homo sapiens, miEAA, NPInter precursor

microRNAs (3):
- hsa-mir-107
- hsa-mir-320a
- hsa-mir-6838
